GO term: microautophagy
Species: Aspergillus nidulans FGSC A4
Database: Gene Ontology annotations
Description: A type of autophagy where cytosolic components are ingested by late endosomes, lysosomes or yeast-type lytic vacuoles by direct invagination of the compartment membrane without prior sequestration into an autophagosome. The engulfing membranes fuse, resulting in the lysosomal delivery of the cargo wrapped in a single membrane derived from the invaginated lysosomal membrane.
Identifier: GO:0016237
Parent terms: is a autophagy
Child terms with annotated genes: piecemeal microautophagy of the nucleus (18); microlipophagy (1)
Aspect: biological process
Evidence codes: IEA electronic annotation

Genes annotated directly (2):
- ANIA_01334 (putative vacuolar transporter chaperon Vtc1): involved in, IEA
- ANIA_01545 (protein phosphatase 2A regulatory subunit CDC55): involved in, IEA

Further genes annotated to more specific terms (19):
- atg1 (serine/threonine protein kinase ATG1)
- ANIA_09063 (uncharacterized protein)
- atg13
- atg12
- ANIA_03807 (OSBP family protein)
- atg11 (autophagy protein ATG11)
- atg3
- atg2 (protein atg2)
- atg9
- vac8 (protein anchor VAC8)
- npc2
- atg7
- atg4
- ANIA_04832 (multidomain presynaptic cytomatrix related protein)
- atg15 (triglyceride lipase ATG15)
- ANIA_03424 (oxysterol-binding protein related protein OSH3)
- atg5
- atg17
- snx4
